reticular tegmental nucleus
Mus musculus, Alliance of Genome Resources curated wild-type expression

Identifier: EMAPA:35736
Parent terms: is a brainstem nucleus; part of midbrain tegmentum
Aspect: anatomical structure

Genes expressed here (10):
- Adam11 (a disintegrin and metallopeptidase domain 11): (TS28, RNA in situ) PMID:12088751
- Atrnl1 (attractin like 1): (TS28, RNA in situ) PMID:14531729
- Barhl1 (BarH like homeobox 1): (TS28, knock-in reporter) PMID:15044550; (TS27, knock-in reporter) PMID:15044550
- Bsg (basigin): (TS28, RNA in situ) PMID:9572580
- Hspb8 (heat shock protein family B (small) member 8): (TS28, RNA in situ) PMID:22213583
- Ostf1 (osteoclast stimulating factor 1): (TS28, knock-in reporter) PMID:28936620
- Reln (reelin): (TS28, RNA in situ) PMID:9182958
- Rtn4r (reticulon 4 receptor): (TS28, RNA in situ) PMID:14664809
- Slc17a5 (solute carrier family 17 (anion/sugar transporter), member 5): (TS28, immunohistochemistry) PMID:16023578
- Uqcrq (ubiquinol-cytochrome c reductase, complex III subunit VII): (TS28, RNA in situ) PMID:16901643
